Organism: Homo sapiens
Source: Harmonizome dataset DisGeNET Gene-Disease Associations
Set type: disease
Association: gene-disease associations curated from genetic association studies
Measurement: genetic association by data aggregation from genome-wide association and other genetic association studies

Genes (10):
- HLA-DRB1 (major histocompatibility complex, class II, DR beta 1)
- TNFRSF1A (TNF receptor superfamily member 1A)
- TNF (tumor necrosis factor)
- IL2RA (interleukin 2 receptor subunit alpha)
- IL10 (interleukin 10)
- CTLA4 (cytotoxic T-lymphocyte associated protein 4)
- TGFBR3 (transforming growth factor beta receptor 3)
- IL17A (interleukin 17A)
- PTEN (phosphatase and tensin homolog)
- IL6 (interleukin 6)

Gene set: Uveitis, Intermediate
Link: https://www.disgenet.org/browser/0/1/0/C0042166
